# GO0008157 protein phosphatase 1 binding

Organism: Mus musculus
Source: miEAA, miRWalk GO mature

microRNAs (2):
mmu-miR-7b-5p, mmu-miR-136-5p
